# Female Genital Neoplasms

Organism: Rattus norvegicus
Source: Rat Genome Database disease ontology annotations
Further genes annotated only to more specific terms: 13313
Evidence codes: ISO sequence orthology

Tumor or cancer of the female reproductive tract (GENITALIA, FEMALE).

Genes annotated directly (1):
- Hp (haptoglobin): ISO from CTD PMID:16597321

Identifier: DOID:9007399
Synonyms: Female genital neoplasm; Female reproductive system neoplasm; Gynecologic neoplasm; Gynecologic neoplasms
Parent terms: is a female reproductive system disease; is a Urogenital Neoplasms
Child terms with annotated genes: female reproductive organ benign neoplasm (37); female reproductive organ cancer (13273); Fallopian Tube Neoplasms (4); Ovarian Neoplasms (11307); Uterine Neoplasms (10801); Vulvar Neoplasms (19); Vaginal Neoplasms (2)
